GOBP_NEGATIVE_REGULATION_OF_RESPONSE_TO_NUTRIENT_LEVELS
Mus musculus, MSigDB 2026.2.Mm, GO biological process

negative regulation of response to nutrient levels

Exact source: GO:0032108

Members (21):
Adcy3, Bbs2, Bbs4, Cartpt, Cck, Gcg, Gdf15, Gfral, Ghsr, Gpr45, Lep, Mc4r, Mkks, Nenf, Npff, Nucb2, Pomc, Ppara, Pyy, Spx, Ucn
